chloride ion binding (GO:0031404)
Homo sapiens, miEAA, GO Annotations indirect mature

microRNAs (175):
hsa-miR-122-3p, hsa-miR-1227-3p, hsa-miR-1228-3p, hsa-miR-1237-3p, hsa-miR-1243, hsa-miR-1247-3p, hsa-miR-1248, hsa-miR-1250-3p, hsa-miR-1252-3p, hsa-miR-125a-5p, hsa-miR-125b-5p, hsa-miR-1277-5p, hsa-miR-1278, hsa-miR-1288-5p, hsa-miR-1304-3p, hsa-miR-1307-3p, hsa-miR-130a-5p, hsa-miR-130b-5p, hsa-miR-1324, hsa-miR-136-3p, hsa-miR-139-3p, hsa-miR-148b-3p, hsa-miR-153-5p, hsa-miR-16-5p, hsa-miR-1909-5p,
hsa-miR-190a-3p, hsa-miR-192-5p, hsa-miR-193a-3p, hsa-miR-193b-3p, hsa-miR-1976, hsa-miR-200b-3p, hsa-miR-200c-3p, hsa-miR-203b-5p, hsa-miR-2115-5p, hsa-miR-215-5p, hsa-miR-223-5p, hsa-miR-2276-3p, hsa-miR-23a-3p, hsa-miR-23b-3p, hsa-miR-23c, hsa-miR-2681-3p, hsa-miR-26a-5p, hsa-miR-26b-5p, hsa-miR-29a-3p, hsa-miR-29b-3p, hsa-miR-29c-3p, hsa-miR-30a-5p, hsa-miR-3187-3p, hsa-miR-3190-5p, hsa-miR-3194-3p,
hsa-miR-320a-3p, hsa-miR-320b, hsa-miR-320c, hsa-miR-320d, hsa-miR-323a-3p, hsa-miR-323b-3p, hsa-miR-329-3p, hsa-miR-335-5p, hsa-miR-362-3p, hsa-miR-3622a-3p, hsa-miR-3622b-3p, hsa-miR-3646, hsa-miR-3654, hsa-miR-3667-3p, hsa-miR-3671, hsa-miR-371b-3p, hsa-miR-371b-5p, hsa-miR-373-5p, hsa-miR-4258, hsa-miR-4267, hsa-miR-4268, hsa-miR-4279, hsa-miR-4284, hsa-miR-4287, hsa-miR-429,
hsa-miR-4290, hsa-miR-4299, hsa-miR-4330, hsa-miR-4422, hsa-miR-4429, hsa-miR-4448, hsa-miR-4456, hsa-miR-4490, hsa-miR-452-3p, hsa-miR-4529-5p, hsa-miR-4638-5p, hsa-miR-4666b, hsa-miR-4685-3p, hsa-miR-4693-3p, hsa-miR-4701-5p, hsa-miR-4707-3p, hsa-miR-4712-3p, hsa-miR-4715-3p, hsa-miR-4722-3p, hsa-miR-4735-5p, hsa-miR-4753-3p, hsa-miR-4768-5p, hsa-miR-4772-3p, hsa-miR-4774-5p, hsa-miR-4775,
hsa-miR-4794, hsa-miR-4797-5p, hsa-miR-493-5p, hsa-miR-5001-3p, hsa-miR-5003-3p, hsa-miR-501-3p, hsa-miR-5011-3p, hsa-miR-5011-5p, hsa-miR-502-3p, hsa-miR-505-3p, hsa-miR-5088-3p, hsa-miR-5100, hsa-miR-516a-3p, hsa-miR-516b-3p, hsa-miR-5189-3p, hsa-miR-526b-5p, hsa-miR-548q, hsa-miR-550b-3p, hsa-miR-574-5p, hsa-miR-576-3p, hsa-miR-6083, hsa-miR-6128, hsa-miR-615-3p, hsa-miR-616-5p, hsa-miR-6501-3p,
hsa-miR-6504-3p, hsa-miR-6507-5p, hsa-miR-6512-3p, hsa-miR-6516-3p, hsa-miR-652-5p, hsa-miR-664a-5p, hsa-miR-670-3p, hsa-miR-6718-5p, hsa-miR-6720-5p, hsa-miR-6727-3p, hsa-miR-6728-3p, hsa-miR-6741-3p, hsa-miR-6747-3p, hsa-miR-6758-3p, hsa-miR-6765-3p, hsa-miR-6772-3p, hsa-miR-6778-3p, hsa-miR-6789-3p, hsa-miR-6791-3p, hsa-miR-6796-3p, hsa-miR-6809-3p, hsa-miR-6817-3p, hsa-miR-6829-3p, hsa-miR-6831-3p, hsa-miR-6833-3p,
hsa-miR-6835-3p, hsa-miR-6836-3p, hsa-miR-6843-3p, hsa-miR-6848-3p, hsa-miR-6849-3p, hsa-miR-6865-3p, hsa-miR-6867-5p, hsa-miR-6873-3p, hsa-miR-6890-3p, hsa-miR-7-1-3p, hsa-miR-7-2-3p, hsa-miR-7110-3p, hsa-miR-7151-3p, hsa-miR-7162-5p, hsa-miR-766-3p, hsa-miR-7977, hsa-miR-7978, hsa-miR-8066, hsa-miR-8485, hsa-miR-892b, hsa-miR-9-3p, hsa-miR-941, hsa-miR-942-5p, hsa-miR-96-3p, hsa-miR-98-5p
